# benzbromarone

Organism: Homo sapiens
Source: DSigDB
Evidence: PubChem bioassay activity

Targets (39):
- ABCB1 (ATP binding cassette subfamily B member 1)
- ABHD5 (abhydrolase domain containing 5, lysophosphatidic acid acyltransferase)
- ATG4B (autophagy related 4B cysteine peptidase)
- CRHBP (corticotropin releasing hormone binding protein)
- CRHR2 (corticotropin releasing hormone receptor 2)
- CYP1A2 (cytochrome P450 family 1 subfamily A member 2)
- CYP2C9 (cytochrome P450 family 2 subfamily C member 9): Potency 0.0079 uM; Potency 0.0398 uM
- ESR1 (estrogen receptor 1): Potency 10.6822 uM; Ratio Potency (uM) 14.5209 uM
- GFER (growth factor, augmenter of liver regeneration)
- GMNN (geminin DNA replication inhibitor): Potency 1.8356 uM; Potency 2.9855 uM; Potency 7.3078 uM
- HCRTR1 (hypocretin receptor 1)
- HIF1A (hypoxia inducible factor 1 subunit alpha): Potency 3.9811 uM
- HPGD (15-hydroxyprostaglandin dehydrogenase): Potency 17.7828 uM
- HSPB1 (heat shock protein family B (small) member 1)
- KCNE1 (potassium voltage-gated channel subfamily E regulatory subunit 1)
- KCNJ1 (potassium inwardly rectifying channel subfamily J member 1)
- KCNQ1 (potassium voltage-gated channel subfamily Q member 1)
- MCL1 (MCL1 apoptosis regulator, BCL2 family member)
- NCOR2 (nuclear receptor corepressor 2): IC50 4.811 uM
- NOD1 (nucleotide binding oligomerization domain containing 1)
- NOD2 (nucleotide binding oligomerization domain containing 2)
- NR2E3 (nuclear receptor subfamily 2 group E member 3)
- NR3C1 (nuclear receptor subfamily 3 group C member 1): Potency 15.089 uM
- PLA2G1B (phospholipase A2 group IB)
- PLIN1 (perilipin 1)
- PLIN5 (perilipin 5)
- PLK1 (polo like kinase 1): Potency 8.4368 uM
- POLB (DNA polymerase beta): Potency 50.1187 uM
- PPARG (peroxisome proliferator activated receptor gamma): Ratio Potency (uM) 2.68325 uM; Potency 3.0107 uM; IC50 4.811 uM
- PTGER2 (prostaglandin E receptor 2)
- S1PR1 (sphingosine-1-phosphate receptor 1)
- SLC12A5 (solute carrier family 12 member 5)
- TNF (tumor necrosis factor)
- TNNC1 (troponin C1, slow skeletal and cardiac type)
- TNNI3 (troponin I3, cardiac type)
- TNNT2 (troponin T2, cardiac type)
- TSHR (thyroid stimulating hormone receptor)
- USP1 (ubiquitin specific peptidase 1): Potency 31.6228 uM
- VDR (vitamin D receptor): Potency 28.1838 uM; Potency 50.1187 uM
